Organism: Mus musculus
Source: Enrichr library Allen Brain Atlas
Set type: genes expressed above or below the brain average in a brain structure
Resource: http://www.brain-map.org/

Up-regulated or higher (301):
Abcc6, Actg2, Adcy5, Adora2a, Akap3, Aldh3a1, Alg10, Alk, Alkbh1, Alox15, Ap4m1, Hap1, Apln, Apobec4, Aqp2, Arhgef9, Ascl1, Atp2b3, Atxn1, Atxn7l2, Avp, Baiap2, Bbs10, Bcl11b, Bhlhb9,
C11ORF52, C11ORF85, C11ORF96, C15ORF52, C1ORF234, C6ORF201, C7ORF34, Ca13, Hpca, Cacna2d3, Cadm1, Calb1, Cbx5, Ccdc14, Ccnb3, Ccnl1, Cd22, Cdc14a, Cdc42ep3, Cdh17, Cdk4, Cdo1, Chrna10, Chrna2, Chrng,
Clca2, Clcf1, Cnga1, Col16a1, Col6a1, Copg2, Coq8b, Cpne2, Cpne5, Cpsf3, Crabp1, Crb1, Ddx39b, Ddx52, Dgkb, Dlx6, Dock10, Dpy19l3, Drd1, Drd2, Dtwd2, DYNLT1, Dzip1l, Ebna1bp2, Ecel1,
Edn2, Eif3m, Erbin, Ergic2, Erlin1, Exosc6, Ezr, Fam120c, Fam171a1, Fbxl8, Fbxo10, Ffar3, Fgf9, Fmo5, Fpgs, Fyb1, Fyb2, Gabrd, Gabrg1, Gad1, Gad2, Gclc, Gjb3, Gnai2, Gnal,
Gnb4, Gpc3, Gpr101, Gpr17, Gpr6, Gpr83, Gpr88, Gprin3, Grhpr, Grik2, Gtf3a, Gtf3c1, Ngb, Hectd3, Hmgxb3, Hnrnph3, Hoxb8, Htr1b, Htr7, Hus1b, Hydin, Ikzf2, Il1rl2, Inf2, Ing4,
Ippk, Isyna1, Itgb1bp1, Kcna4, Kcnab1, Kcnip2, Kcnj2, Kcnq5, Kctd11, KIAA2022, Kif11, Klhl7, Ky, LOC101929469, LOC728637, Lratd1, Lsm10, Lypd1, Maged1, Magel2, Mak16, Man1a, Map2k1, Mb, Med16,
Mef2a, Meis2, Meox2, Mettl9, Mfge8, MGC50722, Mob1a, Mrgprd, Msx2, N4bp2, N4bp2l1, Nemp2, Nenf, Nfatc2, Nnat, Npb, Npff, Nphp1, Npl, Npy2r, Nr2e1, Nrp1, Nrp2, Ntn4, Nts,
Nup205, Oprd1, Oprk1, Or10v1, Otof, Oxtr, P3h3, Pabpc4l, Pcdh11x, Pcnp, Pde10a, Pde1a, Pde1c, Pdpk1, Pdyn, Peg10, Phka1, Plcl2, Plekha4, Plekha7, Plk2, Plxnc1, Pnma8b, Pnoc, Ppan,
Ppp1r2, Pram1, Prkar2b, Prkg1, Prop1, Prss27, Ptges, Rap2b, Rasal1, Rasd2, Rassf1, Rbbp9, Rbm27, Rcn1, Rem2, Rgs2, Rgs20, Rgs9, Ric8b, Riiad1, Ripor2, RNASET2, Rps2, Rps6ka2, Rxrg,
Ryr1, S1pr3, Scn5a, Sec31b, Selenbp1, Sema4d, Serpina9, Serpine2, Sertad4, Sesn3, Sgcg, Sgcz, Sh2d5, Sh3gl3, Sh3rf2, Slc11a1, Slc28a3, Slc32a1, Slc35d3, Slc39a2, Slc40a1, Slc7a6, Smpd3, Snai3, Sntb1,
Snx18, Snx31, Sorcs3, Sowaha, Sox2, Spata16, Spg21, Spint2, Spock3, Srd5a2, Stk26, Strn, Syce1, Syt10, Syt6, Tab3, Tac2, Tacr1, Tafa3, Tecrl, Polk, Tet1, Thbs3, Tigd3, Tinagl1,
Tll2, Tmc2, Tmem19, Tmem35a, Tmprss7, Tomm70a, Trim39, Tsc2, Tshb, Tssk2, Txndc5, Tyro3, Usp12, Wfs1, Wnt3a, Xpa, Zbtb20, Zc3h12d, Zdbf2, Zfp287, Zfp667, Zmym5, Zmym6, ZNF773, Zscan12,
Zswim5

Down-regulated or lower (300):
A1cf, Abcb4, Abhd16b, Acrv1, Adgrg6, Adra2a, Agrp, Agxt2, Aifm3, Aimp2, Alg1, Ankrd34a, Arhgef37, Asb12, Asf1a, Tat, B3galt4, B3gat3, B3gnt7, Barhl1, Blzf1, Bmp5, Bpifa3, C10ORF88, C11ORF63,
C18ORF54, C19ORF24, C1QTNF9B, C1ra, C2ORF72, C2ORF76, C6ORF15, C8ORF59, Casq1, Castor1, Ccdc39, Ccs, Cd164l2, Cd19, Cds2, Cdyl2, Cep192, Cep57, Chek2, Chmp2b, Chpt1, Cib3, Clcnka, Cldn10, Clybl,
CMTM2, Cmtm7, Col5a3, Coq6, Cpa3, Crisp1, Crppa, CSHL1, Cwf19l2, Cyp39a1, Cyyr1, Dbx1, Dck, Ddx3x, Ddx59, Dram1, Dram2, Eloc, Eps8l3, Ercc6l, Esrp2, F9, Fam110d, Fam124b, Fam170a,
Fam170b, Fancc, Fbln1, Fbn1, Fbxo40, Fgf5, Fmo4, Foxo4, Fsip2, Fth1, Fundc1, Fzd9, Galnt1, Gas1, Gask1a, Gemin4, Gins3, Gja8, Gon4l, Grap2, H2bc7, Hacd4, Hax1, Hecw1, Hemk1,
Hfm1, Hif1an, Hoxc4, Hpgd, Hsd3b1, Hspb3, Hspb6, Hyal2, Ifit1, Ifnk, Ift52, Igf2r, Igfbp1, Impa2, Ina, Incenp, Ino80d, Ints8, Iqub, Itgb6, Izumo1r, Kank2, Katnb1, Kcne5, Kcnu1,
Kcp, Kdm2b, KIAA1751, Klf15, Krt7, Krt84, Laptm4a, Las1l, Lmna, LOC102723903, Loxl1, Lpar5, Lrit1, Ltbp2, Ltc4s, Map2k2, Mapk1ip1l, Marchf1, Mast4, Mastl, Matn3, Mcm9, Med22, Mei4, Mex3a,
Mex3c, Mlx, Mmp20, Morn5, Mrpl22, Mrpl35, Mrpl43, Mrps35, Mtch2, Myh3, Myl12b, Naa20, Nrf1, Ninl, Nkpd1, Nlrp2, Nlrp5, Nmnat1, Nod2, Nop53, Noto, Npvf, Nr4a2, Nrn1, Nt5m,
Nudt5, Nup43, Nup54, Oas3, Or13d1, Or1j1, OR3A3, Or52l1, Or6b1, Otor, Ovch2, Padi1, Palb2, Pcbd2, Pcdha2, Pdp2, Pef1, Pgc, Phex, Pigc, Pigh, Pik3ap1, Pin1, Pip4p2, Pkd2l1,
Pla2g2d, Plin5, Pnliprp2, Pnpla2, Ppil1, Ppm1b, Ppp1r42, Prdx4, Prelp, Prkaa2, Prkab1, Prmt7, Prodh2, Prr23a1, Prss38, Prss58, Psme3, Ptgis, Rab20, Rad51c, Rb1cc1, Reep6, Rem1, Rfxank, Rgsl1,
Rhoc, Rhoj, Rnf185, Rnf41, Rpa1, Rpp40, Rpusd3, Rtp2, Scand1, Shisa2, Shox2, Siglece, Slamf9, Slc17a3, Slc22a16, Slc25a44, Slc34a3, Slc35a3, Smc2, Smtnl2, Snta1, Snx5, Spata20, Spmap2l, Stap2,
Stk3, Szt2, Tada2a, Tapt1, Tbc1d12, Tbrg4, Tex101, Tex261, Thap1, Tmco1, Tmem150c, Tmem208, Tmem219, Tmem232, Tmem52, Tmem95, Tnfsf13b, Tnfsf4, Tnk1, Tph1, Traf3ip3, Tram2, Trim42, Trim8, Ttbk1,
Ttc4, Tyw1, Uap1l1, Ubxn2a, Uchl5, Upk3b, Usp16, Usp36, Usp51, Vmo1, Wfikkn1, Yif1a, Zbp1, Zbtb41, Zc3h12a, Zcchc4, Zdhhc18, Zdhhc5, Zfp382, Zfp69, Zfyve19, ZNF384, ZNF420, ZNF446, Zranb3

Gene list: Bed nuclei of the stria terminalis, anterior division, rhomboid nucleus
